CCNA2
Homo sapiens, Harmonizome dataset MSigDB Cancer Gene Co-expression Modules

cyclin A2. The protein encoded by this gene belongs to the highly conserved cyclin family, whose members are characterized by a dramatic periodicity in protein abundance through the cell cycle. Cyclins function as regulators of CDK kinases. Different cyclins exhibit distinct expression and degradation patterns which contribute to the temporal coordination of each mitotic event. In contrast to cyclin A1, which is present only in germ cells, this cyclin is expressed in all tissues tested. This cyclin binds and activates CDC2 or CDK2 kinases, and thus promotes both cell cycle G1/S and G2/M transitions. [provided by RefSeq, Jul 2008] (NCBI Entrez Gene Database, 890)

Link: http://www.broadinstitute.org/gsea/msigdb/cards/GNF2_CCNA2
Set type: co-expressed gene
Association: gene-gene associations by co-expression of genes across collections of microarray samples
Measurement: gene expression by microarray or RNA-seq

Genes (68):
- TMPO (thymopoietin)
- NCAPG (non-SMC condensin I complex subunit G)
- RFC3 (replication factor C subunit 3)
- ESPL1 (extra spindle pole bodies like 1, separase)
- NUSAP1 (nucleolar and spindle associated protein 1)
- MKI67 (marker of proliferation Ki-67)
- AURKA (aurora kinase A)
- CDCA8 (cell division cycle associated 8)
- MCM2 (minichromosome maintenance complex component 2)
- KIF14 (kinesin family member 14)
- DLGAP5 (DLG associated protein 5)
- ASF1B (anti-silencing function 1B histone chaperone)
- H2AX (H2A.X variant histone)
- CKS2 (CDC28 protein kinase regulatory subunit 2)
- PCLAF (PCNA clamp associated factor)
- HMGB2 (high mobility group box 2)
- KIF11 (kinesin family member 11)
- PRIM1 (DNA primase subunit 1)
- ASPM (assembly factor for spindle microtubules)
- MCM7 (minichromosome maintenance complex component 7)
- EZH2 (enhancer of zeste 2 polycomb repressive complex 2 subunit)
- SHCBP1 (SHC binding and spindle associated 1)
- CCNA2 (cyclin A2)
- ZWINT (ZW10 interacting kinetochore protein)
- MELK (maternal embryonic leucine zipper kinase)
- FANCI (FA complementation group I)
- FOXM1 (forkhead box M1)
- MCM4 (minichromosome maintenance complex component 4)
- HJURP (Holliday junction recognition protein)
- PRC1 (protein regulator of cytokinesis 1)
- KIF20A (kinesin family member 20A)
- GMNN (geminin DNA replication inhibitor)
- KIF18B (kinesin family member 18B)
- MT1JP (metallothionein 1J, pseudogene)
- MCM3 (minichromosome maintenance complex component 3)
- E2F8 (E2F transcription factor 8)
- SMC2 (structural maintenance of chromosomes 2)
- RAD51AP1 (RAD51 associated protein 1)
- NCAPD2 (non-SMC condensin I complex subunit D2)
- RFC4 (replication factor C subunit 4)
- MCM6 (minichromosome maintenance complex component 6)
- BIRC5 (baculoviral IAP repeat containing 5)
- PCNA (proliferating cell nuclear antigen)
- CDK1 (cyclin dependent kinase 1)
- CKS1B (CDC28 protein kinase regulatory subunit 1B)
- RACGAP1 (Rac GTPase activating protein 1)
- GINS2 (GINS complex subunit 2)
- AURKB (aurora kinase B)
- BUB1B (BUB1 mitotic checkpoint serine/threonine kinase B)
- CENPE (centromere protein E)
- CENPF (centromere protein F)
- CDCA3 (cell division cycle associated 3)
- UBE2C (ubiquitin conjugating enzyme E2 C)
- TPX2 (TPX2 microtubule nucleation factor)
- KIF4A (kinesin family member 4A)
- TYMS (thymidylate synthetase)
- TTK (TTK protein kinase)
- PLK1 (polo like kinase 1)
- SMC4 (structural maintenance of chromosomes 4)
- CENPA (centromere protein A)
- RRM1 (ribonucleotide reductase catalytic subunit M1)
- CCNB2 (cyclin B2)
- HMMR (hyaluronan mediated motility receptor)
- RRM2 (ribonucleotide reductase regulatory subunit M2)
- TOP2A (DNA topoisomerase II alpha)
- CDC20 (cell division cycle 20)
- FEN1 (flap structure-specific endonuclease 1)
- NDC80 (NDC80 kinetochore complex component)
